Ureteral atresia
Homo sapiens, Human Phenotype Ontology gene annotations

A developmental defect defined by the failure of the formation of the lumen (tube) of the ureter.

Identifier: HP:0005999
Parent terms: is a Abnormal ureter morphology

Genes with this phenotype in their diseases (3):
- EPG5 (ectopic P-granules 5 autophagy tethering factor): Vici syndrome (ORPHA:1493, very frequent)
- NADSYN1 (NAD synthetase 1): vertebral, cardiac, renal, and limb defects syndrome 3 (OMIM:618845, 1/5)
- NPHP3 (nephrocystin 3): Renal-Hepatic-Pancreatic Dysplasia 1 (OMIM:208540, occasional)
